# Triamcinolone

Organism: Homo sapiens
Source: Harmonizome dataset CTD Gene-Chemical Interactions
Set type: chemical
Association: gene-chemical associations by manual literature curation
Measurement: association by literature curation

A C21-steroid hormone that is 1,4-pregnadiene-3,20-dione carrying four hydroxy substituents at positions 11beta, 16alpha, 17alpha and 21 as well as a fluoro substituent at position 9. Used in the form of its 16,17-acetonide to treat various skin infections. (Chemical Entities of Biological Interest Ontology, CHEBI_9667)

Genes (11):
ABCG2, AKT1, AR, CASP9, CCL2, HPGD, MB, NR3C1, NR3C2, POMC, VEGFA

Link: http://ctdbase.org/detail.go?type=chem&acc=D014221
